Gene list: AVF(WBbt:0003851)
Species: Caenorhabditis elegans
Database: WormEnrichr library Anatomic Associations WormBase 2018
Set type: genes associated with an anatomical structure

Genes (11):
acc-4, bicd-1, dkf-2, dop-6, eol-1, inx-8, lgc-53, pag-3, pdfr-1, snf-11, unc-4
